# ABarpppp

Organism: Caenorhabditis elegans
Source: WormBase anatomy annotations

embryonic cell

Genes expressed here (4):
- egl-18 (Putative transcription factor egl-18): WBPaper00004833
- elt-6 (Transcription factor elt-6): WBPaper00040986; WBPaper00004833
- hcp-3 (Histone H3-like centromeric protein hcp-3): uncertain, WBPaper00005281
- hlh-2 (Helix-loop-helix protein hlh-2): WBPaper00002826

Genes expressed here: WBPaper00040986 (27):
pbrm-1, aptf-4, mir-57, sdc-2, attf-2, lsy-27, tbx-8, mep-1, lin-13, egl-27, B0310.2, F16B12.6, skr-8, eor-1, cnd-1, isw-1, hmg-1.2, mml-1, swsn-7, fkh-4, tlp-1, myrf-2, tbx-9, ZK185.1, sdz-38,
moe-3, tbx-11

Identifier: WBbt:0006532
Parent terms: is a embryonic cell
